# branched-chain-amino-acid:2-oxoglutarate transaminase activity

Organism: Candida parapsilosis CDC317
Source: Gene Ontology annotations
Aspect: molecular function
Evidence codes: IEA electronic annotation

Catalysis of the reaction: a branched-chain amino acid (L-leucine, L-isoleucine and L-valine) + 2-oxoglutarate = L-glutamate + a 2-oxocarboxylate derived from the branched-chain amino acid.

Genes annotated directly (1):
- BAT22 (Bat22p): enables, IEA

Further genes annotated to more specific terms (1):
BAT21

Identifier: GO:0004084
Synonyms: branched-chain amino acid aminotransferase activity; branched-chain-amino-acid transaminase activity
Parent terms: is a amino acid transaminase activity
Child terms with annotated genes: L-leucine:2-oxoglutarate transaminase activity (1); L-valine:2-oxoglutarate transaminase activity (1); L-isoleucine:2-oxoglutarate transaminase activity (1)
